arthralgia
Homo sapiens, Harmonizome dataset GWASdb SNP-Phenotype Associations

Joint pain. (Human Phenotype Ontology, HP_0002829)

Link: http://jjwanglab.org/gwasdb/gwasdb2/gwasdb2/go_trait/HP:0002829
Set type: phenotype
Association: gene-phenotype associations by manual GWAS curation
Measurement: genetic association by data aggregation from genome-wide association and other genetic association studies

Genes (44):
HBB OR51F1 OR51B5 ABO ATP2B4 CDH13 POMGNT2 ZNF804A DDC NR1I2 OR51E2 MAST2 DIS3L2 SLC24A3 PLXNA4 MTHFD1L CNNM1 PLEKHA6 PRKN FAM53B CIAPIN1 MAML2 STON2 WWOX MEIS1
MTMR10 HNMT POLR2C TSHZ2 STAC HNRNPUL1 OR13D1 CHST11 GABRG3 LRRTM4 LOC648987 RYR2 ZNF329 HIVEP3 OPCML LOC400927 LINC01587 DCLK1 DEPTOR
